Organism: Homo sapiens
Source: Alliance of Genome Resources disease annotations
Evidence codes: IAGP association of genotype and phenotype

Associated genes (1):
- NAGLU (N-acetyl-alpha-glucosaminidase): implicated, IAGP

Disease: Charcot-Marie-Tooth disease axonal type 2V
A Charcot-Marie-Tooth disease type 2 that has material basis in heterozygous mutation in the NAGLU gene on chromosome 17q21.
Identifier: DOID:0110178
Synonyms: autosomal dominant Charcot-Marie-Tooth disease type 2V; CHARCOT-MARIE-TOOTH DISEASE, AXONAL, AUTOSOMAL DOMINANT, TYPE 2V; Charcot-Marie-Tooth disease type 2V; Charcot-Marie-Tooth neuropathy, type 2V; CMT2V
Parent terms: is a Charcot-Marie-Tooth disease type 2; is a autosomal dominant disease
